Organism: Homo sapiens
Source: miEAA, Published cell specific mature

microRNAs (1):
hsa-miR-3682-3p

microRNA set: Epithelial cell of alimentary canal
